Organism: Homo sapiens
Source: DSigDB
Evidence: ChEMBL activity

Targets (1):
- EGFR (epidermal growth factor receptor)

Compound: Dacomitinib
